Organism: Gallus gallus
Source: Gene Ontology annotations
Aspect: biological process
Evidence codes: IEA electronic annotation; IMP mutant phenotype; ISS sequence or structural similarity

Genes annotated directly (4):
- HIPK2 (homeodomain interacting protein kinase 2): involved in, IEA
- LHX1 (LIM homeobox 1): involved in, IEA; ISS
- PROX1 (prospero homeobox 1): involved in, IEA
- SHH (sonic hedgehog): involved in, IMP PMID:11336495

GO term: embryonic retina morphogenesis in camera-type eye
The process in which the anatomical structure of the retina is generated and organized in a camera-type eye during the embryonic life stage.
Identifier: GO:0060059
Parent terms: is a embryonic morphogenesis; part of retina morphogenesis in camera-type eye
